GO term: glycerol-3-phosphate biosynthetic process
Species: Saccharomyces cerevisiae S288C
Database: Gene Ontology annotations
Description: The chemical reactions and pathways resulting in the formation of glycerol-3-phosphate, a phosphoric monoester of glycerol.
Identifier: GO:0046167
Synonyms: glycerol-3-phosphate anabolism; glycerol-3-phosphate biosynthesis; glycerol-3-phosphate formation; glycerol-3-phosphate synthesis
Parent terms: is a glycerol-3-phosphate metabolic process; is a organophosphate biosynthetic process; is a carbohydrate derivative biosynthetic process
Aspect: biological process
Evidence codes: IBA biological aspect of ancestor

Genes annotated directly (1):
- GUT1 (glycerol kinase): involved in, IBA
